# K11-linked deubiquitinase activity

Organism: Macaca mulatta
Source: Gene Ontology annotations
Aspect: molecular function
Evidence codes: IEA electronic annotation

Hydrolysis of a ubiquitin unit from a ubiquitinated protein linked via the Lys11 residue of ubiquitin.

Genes annotated directly (1):
- USP9X (ubiquitin specific peptidase 9 X-linked): enables, IEA

Identifier: GO:0180017
Parent terms: is a deubiquitinase activity
